# EPHA2 (EPH receptor A2)

Organism: Homo sapiens
Source: KEA3, mentha library
Content: binding partners from mentha

Interacting proteins (87):
HSP90AB1, BET1, RBL1, DUSP26, NUDT9, EZR, UBE4A, ITGB3, FANCD2, SDC1, TMEM216, CTNNB1, CDH1, TMEM185A, RAB9A, PSME2, DUSP29, PTPN11, EPS15, HSP90AA1, EGFR, GRK2, MAS1, EEF2, TGFBR1,
CLTC, CDK17, HEXIM1, ACP1, CIMAP3, ELAVL1, PIK3R1, MRPS35, TAS2R7, ITGAV, ITGB5, GJB7, SCAMP3, PTPRR, STYX, AP2A1, AP2M1, TPTE2, CYP2S1, CBL, GRB2, NTRK3, EPHA2, NCSTN, AP2S1,
EFNA1, CCR1, PTPN7, TARDBP, LRRIQ1, SMARCAD1, AP2B1, EPHA7, GATAD1, MICALL1, CIRSR, ITGB1, PTK2, APP, TMEM17, RD3, ZBTB14, PKM, LAMP1, PPM1L, DUSP18, KPNA3, VPS4B, NDUFA13, LSM7,
TPTE, NTRK1, MRAP2, DUSP14, SHC1, ILKAP, TSG101, DUSP19, GOLIM4, SLA, TGOLN2, ITGA3
